# regulation of neurofibrillary tangle assembly

Organism: Macaca mulatta
Source: Gene Ontology annotations
Aspect: biological process
Evidence codes: IEA electronic annotation

Any process that modulates the frequency, rate or extent of neurofibrillary tangle assembly.

Genes annotated directly (1):
- DYRK1A (dual specificity tyrosine phosphorylation regulated kinase 1A): involved in, IEA

Further genes annotated to more specific terms (2):
- CLU (clusterin)
- SORL1 (sortilin related receptor 1)

Identifier: GO:1902996
Synonyms: regulation of neurofibrillary tangle formation
Parent terms: is a regulation of inclusion body assembly
Regulates: regulates neurofibrillary tangle assembly
Child terms with annotated genes: negative regulation of neurofibrillary tangle assembly (1); positive regulation of neurofibrillary tangle assembly (1)
